Organism: Homo sapiens
Source: Enrichr library Rummagene kinases
Set type: gene sets mined from supplementary tables of open-access papers
Resource: https://rummagene.com/

Genes (15):
ADRA1A, DMXL1, EPHA5, EVX1, GDF7, GOLM1, GRIN3A, OR51T1, P2RY1, PDLIM5, RORB, SH3RF1, SLC38A11, SLC45A3, TG

Gene list: PMC4590705-13062 2015 86 MOESM1 ESM.xlsx-Gene A - ATM-Unnamed 24 ATM
Study: PMC4590705
